GO term: protein branched polyubiquitination
Species: Macaca mulatta
Database: Gene Ontology annotations
Description: A protein ubiquitination process in which ubiquitin monomers are attached to a protein, and then ubiquitin polymers are formed by linkages between lysine residues at various positions of the ubiquitin monomers, forming branched linkages, such as K11/K48- or K11/K63-linked chains.
Identifier: GO:0141198
Parent terms: is a protein polyubiquitination
Aspect: biological process
Evidence codes: IEA electronic annotation; ISS sequence or structural similarity

Genes annotated directly (1):
- TRAF6 (TNF receptor associated factor 6): involved in, IEA; ISS

Genes annotated directly: involved in, IEA (16):
- ANAPC13 (anaphase promoting complex subunit 13)
- ANAPC7 (anaphase promoting complex subunit 7)
- UBR5 (ubiquitin protein ligase E3 component n-recognin 5)
- ITCH (itchy E3 ubiquitin protein ligase)
- ANAPC10 (anaphase promoting complex subunit 10)
- CDC26 (cell division cycle 26)
- ANAPC5 (anaphase promoting complex subunit 5)
- CDC27 (cell division cycle 27)
- CDC16 (cell division cycle 16)
- ANAPC2 (anaphase promoting complex subunit 2)
- UBR4 (ubiquitin protein ligase E3 component n-recognin 4)
- ANAPC16 (anaphase promoting complex subunit 16)
- ANAPC1 (anaphase promoting complex subunit 1)
- ANAPC4 (anaphase promoting complex subunit 4)
- CDC23 (cell division cycle 23)
- HUWE1 (HECT, UBA and WWE domain containing E3 ubiquitin protein ligase 1)
